Organism: Caenorhabditis elegans
Source: WormBase phenotype annotations

Genes whose perturbation gives this phenotype (1):
- lin-41 (Protein lin-41): (allele) WBPaper00027716; (RNAi) WBPaper00027716; (RNAi) WBPaper00065291

Phenotype: over retracted male tail
Adult males exhibit a truncated tail, often without a fan or have well-developed fans but squarish, truncated back ends compared to control. In C. elegans this is due to precocious male tail tip retraction beginning in the early L3 stage (normally retraction begins in the L4 stage). Condition can be lethal if the function of the anus is affected.
Identifier: WBPhenotype:0001432
Parent terms: is a male tail morphology variant; is a male tail development variant
